Organism: Homo sapiens
Source: Enrichr library Rummagene signatures
Set type: gene sets mined from supplementary tables of open-access papers
Resource: https://rummagene.com/

Labelled up (1499):
GUCY1A1, KIFAP3, TPM4, ABI2, MAP4K4, SCN4B, PGF, CYP7B1, PCDHA11, RAPH1, GPX3, NRXN3, UBA2, NLRP5, PDGFRB, PTPRA, KCNJ8, SYNPO2, USP11, PHC2, FGFR4, ACAN, TRIM64, EMX2, NUAK1,
NHSL1, GNAI1, CIB4, VWA8, FRMD4A, GARNL3, ADAMTS10, ADAM33, PHLDB1, SH3D19, SPATS2L, PARD6G, SEC31A, ADCY6, TLE2, ALKAL2, ADCY3, ANGPT1, MEIS3P2, FANCC, CLIC4, PLEKHH2, ADGRF5, STRADB, IP6K3,
ROBO1, MIPOL1, ARHGAP15, MYO1E, OR10K2, AASS, ACHE, GNA11, DNAJC6, NR2F2, VASN, TCF12, LRCOL1, MYL7, ATL1, EPHX4, FBXO17, CDKAL1, FGF1, AGPAT5, EBF4, MAT2A, CNGA1, DACT1, SMAD5,
MYOCD, SGCE, PTGIR, APBA1, COL4A1, ANXA6, DENND5A, TMEM47, RGS20, ABCG4, CTSO, DLC1, FGF2, PLEKHH3, SNX31, KANK3, HAAO, RTL8B, KHDRBS3, FETUB, DMPK, CPAP, LYPD6, PTPRG, RSU1,
TEAD1, PCDHA2, WDR17, DZIP1, PPP1R14A, PGM5, NF1, DPP10, MEIS3, TRIM2, ANK2, SON, AUTS2, MTMR11, FGD1, CAMK2A, FAM241A, MAP9, BRMS1L, RASL10B, DCLK3, PCCA, MAML3, MAP2, GRK5,
ENOX1, SSBP3, SLC6A1, ARHGAP24, PCDHB9, PDZRN3, EDNRA, GBGT1, RET, SLC35F1, CNN3, NHS, ZUP1, GABBR1, TNS2, ZNF219, PAG1, SKIC3, PPFIA2, NFAT5, GPR63, LBH, MYH11, TMEM200A, KIRREL1,
CERS6, KCNAB1, GUCY1A2, TBX18, TUBB4A, STAG1, LIMS1, ADCYAP1R1, RBPMS2, FSIP1, ACSM4, NEXN, PCK1, COL14A1, LPP, EOGT, CFAP206, THPO, TGFB1I1, TSHZ3, F2R, BMP8A, PDLIM5, HCFC2, ADCY1,
NOVA1, CCR10, ETV5, PRDM6, UNC13A, PARM1, MAML2, ADAM11, HTR1F, ZBTB38, PTCH1, SSBP2, TNRC6C, EFHD1, ADCY5, COL5A3, AOPEP, LRRC8C, MYLIP, OR1C1, BCL9L, HSPA1A, PLEKHA5, KLHL42, STK39,
PKNOX2, PDZRN4, TIMP1, LRRC4B, CORO1C, DMD, TRIO, NDRG1, SPARCL1, KCP, CACNA1H, BMPER, DDIT4L, SERPINE1, EDNRB, TRIM51, OXR1, NCK2, MAP7D3, RAB40AL, RTL8C, ADAMTS14, KATNAL1, APCDD1, S1PR3,
TMEM74B, APBB2, ASIC2, FLNA, ADRA1D, NDN, CPM, EPN2, DGKH, PLCB4, LAMB1, HSPA1B, OPTN, KLF14, CHGA, SCN3A, TLE1, DTX3, CST3, MYOF, RADIL, LENEP, CYGB, TMEM108, ZBTB16,
LRRN3, CDC42EP2, STARD9, AR, ACSS3, LRRC32, TTC7B, DGKG, PDE3A, TTC28, BCHE, MICU3, SLC43A1, LRRTM4, ARHGAP26, COL3A1, PCED1A, TBC1D23, MAGI3, DPYSL2, NFIA, IGFBP7, SLC16A12, ARHGEF40, RARB,
CTTNBP2, SLC39A13, CRIM1, DDAH1, OAF, MYL3, CPA5, COL18A1, ITGA8, YPEL2, RIF1, PTN, GRAMD2B, HEPH, EDIL3, FOXF2, RAD51AP2, MEIS1, CALD1, PEAR1, COLEC11, ADAMTS2, EHD2, PCDHA10, CHD6,
RUNX2, SLC4A4, NAP1L1, HEY2, RHOQ, CDC14C, ADGRL3, KLHDC8B, REM1, GABRA2, PHLDA1, ETV1, SLC9A5, CATSPERT, PTPRK, ACTG2, MKLN1, LDLRAD3, MCAM, EXT1, DOCK11, IQCM, MEF2D, ITSN1, AFF2,
CD4, FMO3, ATN1, CACNB2, MSRB3, GLS, TFPI, RGS4, C1R, PPP3CC, A1BG, DOCK6, SERPINH1, MBD5, KCTD3, ATP8B1, SLCO3A1, ARHGDIG, ADAMTS1, RBPMS, CABP1, ZFTA, CCDC68, P3H3, TTC17,
MLF2, HAP1, UTRN, PDGFA, SBDS, ADAMTSL2, FOXS1, HIVEP2, EPS8, RRAS2, MFGE8, KIF5C, ZNF729, FYN, DLL3, CCN5, RAPGEF2, PPP1R9A, DAPK3, MCTP2, C1QTNF1, CAB39L, PRRX2, LGR4, ADRA2B,
CSPP1, CHST3, BCL6, PCDHAC2, SEPTIN11, NID2, CEP350, TAGLN, CAMK1, CSHL1, MMP17, IGFBP2, FBXL7, CDC42BPA, CACNG3, RTN4RL2, SLC35B3, UBR3, PLXND1, GABRB2, PPM1E, HTR1B, PTGES3L-AARSD1, ITGA4, RCSD1,
INAFM1, TPM1, SLC2A4, COLGALT2, JPH2, SCART1, COL6A1, UXS1, MLLT3, EXOC6B, ZNF704, GH2, TMTC3, ZNF641, LHFPL6, TLN1, CYP11B2, KLHL33, UGGT2, ARHGEF25, PIGN, YAP1, PELI1, TBC1D19, EMILIN3,
ELOVL4, SPX, LRCH3, SMTNL2, ATRNL1, GBP3, PDE8B, HAPLN2, TRIM51G, MPDZ, MAP1LC3A, ENAH, RGS6, PRKAR2B, NRCAM, CSNK1E, NR2F1, DCLK2, STXBP4, RASD2, LCLAT1, SYNM, ADGRB1, TEAD3, GAB1,
GCFC2, RIMS3, SYT11, ETS1, SLC51B, IL24, LRP12, WDFY3, PCDHA6, CARMIL1, GPR20, FXYD1, IL22, NCOA1, AKT3, PEAK1, MED12L, IRS1, ZNF711, UBR4, FGF14, SPRY2, INPP4B, RPS6KA2, PMP22,
NPY1R, DOK6, GNB3, HOXB7, TANC1, PLEKHA2, HSPB7, FOXD1, ADAM9, LONRF1, AARSD1, LGI4, DAAM2, NOTCH2, MPRIP, MT1X, MYH9, PKIG, RND3, AIF1L, HABP4, TBC1D1, OLFM2, PIK3CA, CCN1,
BRSK1, GRID1, ECEL1, MARK1, WRN, ATXN7L1, SCRN1, SORBS3, NFASC, MYO3A, TMEM131, LPIN3, GOLM1, VSNL1, CAMK1D, RGS5, DACT3, SCMH1, ZNF804A, LCORL, EHD1, HIP1, TREX1, EIF5A2, IRAG1,
LMOD3, STOM, LIMA1, SPARC, SLC6A7, ERC1, SMURF1, GH1, NBEAL1, STX18, SAMD14, RNF112, DENND2B, C1QTNF2, TRAF5, TRAK1, STAMBPL1, PIANP, TUBB6, ARTN, ADAMTS7, CITED4, SHROOM2, ID4, COXFA4L2,
NR1H4, NR3C1, SLC6A5, KCNK6, ROCK1, FADS3, PLOD1, CSH2, MYLK, FJX1, COL15A1, FHL2, CNR1, SLC25A18, CCDC136, ZMAT3, TRIM49D2, ROCK2, WDR35, PHF21B, SETD5, ADGRG6, GSTA3, F10, SH2D3C,
MEX3D, AVPR1A, ABCC9, CNTNAP1, VIM, NMD3, KCNE4, OR10A6, ZNF99, SPRED3, IMMP2L, FAT1, SPON2, GLI3, KLF9, USP47, SPRED2, ARSJ, ISYNA1, USP13, MEIS3P1, FZD1, MYO10, NCALD, NTMT1,
ENPEP, SLC7A2, TRIB2, ZFP41, WNT3A, NDUFS4, GJA4, EVA1B, SEC23A, ARHGAP6, NFATC4, HSPA12A, NES, PRPH2, CDH6, FBN1, TULP3, TRIM37, RABGAP1, MAPRE2, MSI1, CHST8, SPATA6, LAMA4, ATP2B3,
JADE1, SLC8A1, NRARP, FOCAD, COL26A1, ATP2B4, STAT2, DUSP4, TBC1D2B, SMIM10L2A, MTCL2, FIGN, TRPC1, MASP1, CLMN, NLGN2, KCNK16, SEMA5B, NACAD, SHISA6, PRKAA2, TRIM64B, CCDC107, NDRG2, ARHGAP32,
IGF1R, LAMA2, ADAP2, CREB5, UBE2E2, COL6A3, LRRFIP2, CADM1, GHR, RNLS, RGS11, PLPPR4, RASL11A, SEPTIN4, SLIT3, BGN, CTU2, TAFA4, TET1, HES7, LARGE1, TRIM64C, KCNIP3, PTPN21, INKA1,
SH3RF3, VSTM4, FOXF1, CBFA2T3, ARHGEF9, PDE2A, LPAR3, PLA2G4C, CFH, KCNK3, SCGB2A2, SPRY1, STARD13, SPRED1, LDAH, LGALS1, TACC1, TASP1, AGTR1, PIK3R1, PPFIBP2, ARHGAP1, FILIP1L, EPB41L2, SPECC1,
THBS1, TRPC4, RGN, RAB6B, SOX5, PCDHB10, CNN1, SOX6, EXTL3, TMEM266, CACNA1C, FAM114A1, ATP1B2, RBFOX2, LPL, GRK3, INPP5A, EGFLAM, AFAP1L2, COX11, TRPC3, JAG1, SIPA1, MYL9, GPC1,
AP3M2, PLAT, UCMA, SMIM10, OR5B2, STAT4, SDC2, COL25A1, RRAD, COL5A1, DKK3, PRLR, WASF3, ARID1B, TRIM49B, RASAL2, CACNA2D1, PGR, MEI1, SMIM10L2B, SOX11, DACH1, TBX2, CENPP, SHOX2,
ECM2, MXRA8, FXYD6P3, FEZ1, OBP2B, AFAP1, PAWR, ADAMTS5, PPP1R12B, INKA2, PCBP3, PALD1, LCAT, PALM2AKAP2, CNOT12, CREB3L2, KAT6B, ID3, SCN7A, CHRD, RGS16, MTR, ANKRD44, PTEN, GRP,
FSTL3, DYNC2H1, MICALL2, TEAD2, TPPP3, ERCC6L2, CCDC3, DIP2C, WNK2, CRISPLD2, MRGPRF, JAKMIP2, CDK8, AXL, CHM, ECRG4, BLTP1, EPB41L1, ZCCHC14, PLSCR4, CAVIN3, HRH2, SCN10A, ITGB5, PID1,
GPR173, CCND2, NECTIN3, DGKI, ITGA7, SETBP1, FARP1, CHD9, SLC25A25, PTMS, ITPRIPL2, SLC38A2, ELK1, NRSN2, SKAP2, DPF1, RETNLB, STEAP4, GPR158, RERG, KCNT1, EBF2, FZD10, PCDHA5, CCN2,
HFM1, LGALSL, PLPPR2, HOOK3, CDH13, SPTB, SH3BGRL, HSD3B2, FAR2, PELO, SYTL2, ADAMTS4, FNDC3B, EPHA3, RPL39L, TLCD5, SOBP, PRKG1, LMOD1, PRKCA, GRIP2, VAX1, TESC, SMARCD3, TCIM,
EXOC2, NR4A1, PTK2, COX4I2, JADE3, HS6ST3, RASGRP2, AOC3, GAS6, STK3, GPHN, FAM162B, RFX6, OR5AU1, SV2A, FRMD6, ADAMTS9, GNG12, LAMB2, NGFR, PPFIBP1, KCNB1, TRIP10, RASL12, TUBA1A,
CLASP2, BMP8B, GPSM1, GPX6, SORT1, NT5DC2, RAB40A, ADAM19, TRIM42, BMP2, NKD1, SNX33, SLC6A16, FKBP10, UNC5D, SBF2, VPS13D, FPGT-TNNI3K, CRIP2, TMOD1, KCNT2, CYP11B1, ARHGEF17, DDR2, INMT,
SEPTIN7, TNKS, ABCB10, RAPGEF5, MAP4K5, MOCS1, PXDN, LOXL2, KAZN, XYLT1, SH3RF1, ANO4, CYP2E1, POPDC1, COL5A2, KCNJ6, PLAC9, PHYHIPL, RALGAPA1, SLC6A9, UNC5C, RBM20, SELENOM, PYGM, DMRT2,
GSTA5, SPRY4, ITGA1, B4GALNT1, CAMK4, ANGPT2, PALM, CRTC3, MARCKS, FTO, ATP10D, GBP2, BBX, BBS9, PLXDC1, SLC22A17, PCDHA9, GSTA2, PLEKHG3, COL6A2, METAP1D, YBX2, STOX1, VASH2, SMOC2,
GEM, CTDSPL, HIC1, EFHC1, COL4A2, SLC38A11, ANTXR1, SYPL2, PPP1R12A, CAMK2D, VN1R3, SCGB2A1, ARHGEF12, TRIM43, OBP2A, RAB8B, MPP4, SMC6, DICER1, ZSCAN18, KCNQ4, VMP1, BATF3, PLPP7, RBMXL2,
EFNA3, MAP1B, SEMA5A, BACH2, ZFP92, HAPLN1, ACTN4, TCAF1, PHLPP1, ALDH1L2, FAM13C, ADD3, PCDHB15, TRPV2, NCKIPSD, KLF12, FBLIM1, LASP1, NCKAP5, BAHCC1, RTN2, EBF3, ZFHX3, AMPH, SSC5D,
MCU, PEA15, TBX3, PCDHA13, PARVA, NTRK3, RBFOX1, CPE, TCF4, CDC14B, WDR41, CFDP1, WNT6, MANEA, ARHGAP29, GPI, CCDC192, TENT5A, PTP4A3, ARHGAP17, TGFB2, JMJD1C, PRRX1, LAMC3, AGT,
DUSP14, SMIM12, CC2D2A, CYTH3, MEST, CDHR3, RUSC1, OSBPL5, LACTBL1, TPPP2, GBP1, IFITM3, GPR161, OR52I1, PDLIM7, WFDC1, CTNNA3, MLLT6, TRERF1, NBEA, HEYL, ZC3H12B, CBLB, OLFML1, TBX4,
PARD3, SRSF10, NOTCH3, CDH20, PCDHGB1, PAPPA, ARSI, EGFL6, DBNDD2, PCDHGA5, CSPG4, FXYD6, SLC24A2, KLF6, DCUN1D4, ELAVL3, WLS, LAMC1, ZNF208, PDZD2, FBXO21, PRND, POGLUT3, KCNS3, MAPK10,
PLA2R1, CPS1, GBE1, SH3KBP1, GUCY1B1, LRCH2, A2M, ERFE, FHL1, TEX14, HSPA2, TBX5, PCDH1, TBL1Y, SOD3, KLHL23, PLEKHG2, PLCL1, MOB3B, PEX5L, ESPNL, ZNF607, CD248, TPM2, OPN4,
ZBTB46, ECE1, EPAS1, PLCE1, RYR2, SYCP2, FILIP1, MEF2C, CEP112, OXNAD1, HIPK2, VGLL3, SSTR2, KALRN, ATP1A2, TJP1, QTMAN, PCDHA8, RNF152, TRIM49, CALHM5, GNAO1, RYK, MGP, ZEB2,
ITGB1, SYDE1, PIF1, CAMK2N1, STUM, RXRG, TBL1X, ZNF697, EFEMP2, CHST2, TWIST2, EXOG, SENP6, ISCA1, GDF11, LDB3, DEFB124, MAGED2, PRDM11, OTOGL, SEMA6D, MAP3K20, ACTB, SOX13, TTLL7,
ITM2C, PACSIN2, EBF1, SLC12A2, IFITM2, MAGI2, PDK4, TRIM43B, TRAM2, PTH1R, TINAGL1, RAP2A, MTMR2, UBR1, TNS1, TMEM200B, ZSWIM5, SERP2, ABLIM2, THY1, OAZ2, ANK1, SEPTIN8, GALNT16, VN1R2,
MT2A, GATM, PABPN1L, RAB40B, UACA, RCAN2, TCF21, IMPA2, BAIAP2L2, ACTA2, RFTN2, PHLDB2, PREX2, STK38L, FBXL3, NALCN, AIPL1, ZNF107, PPM1L, NTNG2, CDK6, PRR16, BARX1, CDH19, PTPRD,
RBM3, FERMT2, FAM110B, FSTL1, BCAS3, PCDHB16, FKBP5, RGS7BP, SALL1, GSTA1, LIX1L, SERPING1, DST, SUPT3H, ZNF618, COL1A2, FOXL1, CDC7, ZCCHC24, ZNF703, PI15, TPTEP2-CSNK1E, ARHGDIB, SMTN, KLF17,
ARHGAP10, ZFPM2, EHD3, PDE4C, NDUFAF4, TRIM49C, HOXB5, RASL11B, TCEAL7, FRZB, AEBP1, HOXB6, AHRR, SAMD5, MATCAP1, FHL5, TP53TG5, CAND2, SGCA, ADGRL2, CNNM2, SLCO1C1, GGT7, OTUD7A, NEGR1,
DENND2A, MED13L, ENDOD1, HRC, NOTUM, FAM228A, RNF186, HSPB1, GPR162, UCK2, TRIM49D1, ZBTB20, UST, TGFB3, MYADM, SEMA4C, RNF182, DLG5, PFKM, PDS5B, RNF150, MYL6, TAF5L, FRMD3, SGIP1,
SLC12A4, ATP10A, RBMS3, ADARB2, HAO2, ZEB1, KANK2, PXYLP1, AGAP1, ASNS, TMEM184B, ESAM, ECM1, HIGD1B, CPSF6, SCARF2, GPC4, ZNF532, ITIH5, COL7A1, LGALS3BP, DEFA5, CPA4, DYNC1I1, FADS2,
ASAP1, DENND3, MON2, LZTS1, MTSS2, SAMD4A, ARHGAP42, CDS2, LIN7A, EZR, A4GALT, MARCKSL1, INSC, METTL24, FMNL3, SLITRK2, BMPR1A, OR52I2, NTN4, CACNA1D, OBSCN, PKD2, PURG, VCL, CAV1,
ACTN1, ATG13, DIAPH2, MAP4, HDAC5, KIAA1549L, ACTG1, HOXB3, GDAP1, ANO1, CPED1, AMOTL1, CHSY1, MRTFA, TNFRSF21, ZNF880, CHST1, IQSEC3, FEZ2, COBLL1, PELI2, RTL8A, SPTBN1, ZNF217, SGCB,
IRF2BP1, GPR176, COPG2, SNRK, MATN3, P3H4, ZNF91, IFT43, DAB2IP, ADAMTS12, HGF, PCDH18, GPR61, TRIM77, PCDHA4, IGFBP6, CXCL10, DUSP29, SERPINI1, DYRK2, ITPR1, TRAK2, NEURL1B, PDE8A, COL27A1,
C2CD2, CXCL9, PLCB1, DLX6, ADRA2C, CDKL1, FRY, ASPN, TMX3, PARD3B, KCNC4, ALDOC, CLIP2, H2AJ, PLS3, LPAR1, AKAP12, SNAI2, TCEAL1, DBH, COL12A1, MAP3K5, MAST2, CAMSAP2, ADGRA2,
OLFML2B, SMARCA1, MAP4K3, HOXB2, LEF1, APOLD1, IDS, LURAP1L, ZP1, EFS, CDK18, ZNF551, MGAT5, CSH1, PDE5A, SHC2, PPP1R12C, ANO6, COX7A1, ARHGAP44, ADGRD1, OSBPL6, PTPN12, RBMS1, SYNGAP1,
TMEM106C, CMTM5, SLC44A2, AGMO, P2RY14, RHOB, KITLG, ADAMTSL3, CAV2, RMDN2, SYNE2, WTIP, SOCS2, CCDC50, TTC23, PCOLCE, CRMP1, PBX1, CDX1, RHBDF1, OLIG2, PNPLA5, PCDHA3, LMCD1, RNF180,
CSRP2, RORA, MYO1D, AHNAK, DCBLD1, HYCC1, FGD4, TNNI3K, NID1, TBX15, KIF6, TWIST1, KIAA0040, AHDC1, GPM6B, PDLIM3, BCL2, FRMD4B, MYO1B, GNAL, ANKRD10, PTBP2, IHO1, HAPLN3, JAM3,
PIK3R4, CHN1, FER, DSTN, HSD3B1, BCAR1, CNTN4, NCKAP1, ZNF536, CLSTN2, TMEM204, CLEC11A, TRPC6, SEMA3A, RFTN1, C1S, SEM1, RUNX1T1, KLHL30, ANKRD34C, CPQ, ZNF521, GJC1, ARHGEF7

Set: PMC7924267-media-9.xlsx-Pericyte Up-Feature
Study: PMC7924267
